Relations of Homo sapiens DEFB130A in curated interaction databases, through Pathway Commons

DEFB130A interacts with NEK4 (IntAct/BioGRID) [PMID 25798074].